Organism: Homo sapiens
Source: LncTarD

Positively regulated targets (1):
- PFKFB3 (6-phosphofructo-2-kinase/fructose-2,6-biphosphatase 3): Esophagus squamous cell carcinoma, epigenetic regulation, cell proliferation(+);glycolysis(+);cancer progression(-); PMID 32198345

Regulator (lncRNA or gene): ACTG1P25 (actin gamma 1 pseudogene 25)
